Gene list: PMC4082364-supp Ddu111 Ddu111Supp table12.xls-wtWT1 down-Table S12 MSC wtWT1 - Top 100 Genes Down-Regulated
Species: Homo sapiens
Database: Enrichr library Rummagene signatures
Study: PMC4082364
Set type: gene sets mined from supplementary tables of open-access papers
Resource: https://rummagene.com/

Labelled down (92):
- ADAMTS5 (ADAM metallopeptidase with thrombospondin type 1 motif 5)
- ANGPT2 (angiopoietin 2)
- ANKRD11 (ankyrin repeat domain 11)
- ARHGAP27 (Rho GTPase activating protein 27)
- ARL4C (ARF like GTPase 4C)
- BBC3 (BCL2 binding component 3)
- BHLHE23 (basic helix-loop-helix family member e23)
- BMP8A (bone morphogenetic protein 8a)
- BMP8B (bone morphogenetic protein 8b)
- CABP7 (calcium binding protein 7)
- CACNA1E (calcium voltage-gated channel subunit alpha1 E)
- CACNA1I (calcium voltage-gated channel subunit alpha1 I)
- CAMK2N2 (calcium/calmodulin dependent protein kinase II inhibitor 2)
- CASKIN1 (CASK interacting protein 1)
- CD86 (CD86 molecule)
- CDC42EP5 (CDC42 effector protein 5)
- CDH24 (cadherin 24)
- CDKN1C (cyclin dependent kinase inhibitor 1C)
- CDO1 (cysteine dioxygenase type 1)
- CISH (cytokine inducible SH2 containing protein)
- CMIP (c-Maf inducing protein)
- COX17 (cytochrome c oxidase copper chaperone COX17)
- COX6A2 (cytochrome c oxidase subunit 6A2)
- CRHR2 (corticotropin releasing hormone receptor 2)
- CRTC1 (CREB regulated transcription coactivator 1)
- CYP4F3 (cytochrome P450 family 4 subfamily F member 3)
- DCBLD2 (discoidin, CUB and LCCL domain containing 2)
- DEAF1 (DEAF1 transcription factor)
- FBXL17 (F-box and leucine rich repeat protein 17)
- FOXQ1 (forkhead box Q1)
- GDNF (glial cell derived neurotrophic factor)
- GPR153 (G protein-coupled receptor 153)
- GPRC5A (G protein-coupled receptor class C group 5 member A)
- GPSM3 (G protein signaling modulator 3)
- GRIN1 (glutamate ionotropic receptor NMDA type subunit 1)
- GRIN2D (glutamate ionotropic receptor NMDA type subunit 2D)
- HES7 (hes family bHLH transcription factor 7)
- HMBOX1 (homeobox containing 1)
- HS2ST1 (heparan sulfate 2-O-sulfotransferase 1)
- IER5 (immediate early response 5)
- IFITM5 (interferon induced transmembrane protein 5)
- INAFM1 (InaF motif containing 1)
- KCNE4 (potassium voltage-gated channel subfamily E regulatory subunit 4)
- KLF16 (KLF transcription factor 16)
- LBX1 (ladybird homeobox 1)
- LGALSL (galectin like)
- LPGAT1 (lysophosphatidylglycerol acyltransferase 1)
- LPP (LIM domain containing preferred translocation partner in lipoma)
- LRRC15 (leucine rich repeat containing 15)
- LRRC17 (leucine rich repeat containing 17)
- LSM14B (LSM family member 14B)
- MEX3D (mex-3 RNA binding family member D)
- MICU3 (mitochondrial calcium uptake 3)
- NEUROG3 (neurogenin 3)
- NKX2-8 (NK2 homeobox 8)
- NPAS3 (neuronal PAS domain protein 3)
- OTUD4 (OTU deubiquitinase 4)
- OTUD7A (OTU deubiquitinase 7A)
- PCSK1N (proprotein convertase subtilisin/kexin type 1 inhibitor)
- PNPLA3 (patatin like domain 3, 1-acylglycerol-3-phosphate O-acyltransferase)
- POU3F3 (POU class 3 homeobox 3)
- PPP6R1 (protein phosphatase 6 regulatory subunit 1)
- PRR5 (proline rich 5)
- PRR7 (proline rich 7, synaptic)
- PSD3 (pleckstrin and Sec7 domain containing 3)
- PTPRE (protein tyrosine phosphatase receptor type E)
- RAB27B (RAB27B, member RAS oncogene family)
- RBM22 (RNA binding motif protein 22)
- RORA (RAR related orphan receptor A)
- SAP25 (Sin3A associated protein 25)
- SCRT2 (scratch family transcriptional repressor 2)
- SLC4A4 (solute carrier family 4 member 4)
- SOX1 (SRY-box transcription factor 1)
- SOX3 (SRY-box transcription factor 3)
- SOX4 (SRY-box transcription factor 4)
- SPPL2B (signal peptide peptidase like 2B)
- STAG2 (STAG2 cohesin complex component)
- SYCE1L (synaptonemal complex central element protein 1 like)
- TMEM158 (transmembrane protein 158)
- TNRC18 (trinucleotide repeat containing 18)
- TOM1L2 (target of myb1 like 2 membrane trafficking protein)
- TRIM35 (tripartite motif containing 35)
- VANGL1 (VANGL planar cell polarity protein 1)
- VEZF1 (vascular endothelial zinc finger 1)
- VMA21 (vacuolar ATPase assembly factor VMA21)
- VPS18 (VPS18 core subunit of CORVET and HOPS complexes)
- WNT6 (Wnt family member 6)
- ZFPM1 (zinc finger protein, FOG family member 1)
- ZMYM2 (zinc finger MYM-type containing 2)
- ZNF467 (zinc finger protein 467)
- ZNF579 (zinc finger protein 579)
- ZSCAN10 (zinc finger and SCAN domain containing 10)
